Organism: Homo sapiens
Source: CellMarker 2.0
Tissue: Stomach
Condition: normal

Marker genes (1):
- CD45RA: experiment (PMID 31615816)

Cell type: Native T(Th0) cell, Stomach
Cell Ontology: CL:0000898
Papers: Tumor Immune Microenvironment and Chemosensitivity Signature for Predicting Response to Chemotherapy in Gastric Cancer. Cancer immunology research 2019 (PMID 31615816)
